Organism: Drosophila melanogaster
Source: FlyEnrichr library GO Biological Process 2018
Set type: genes annotated to a Gene Ontology biological process

Genes (25):
mael cnc cup bic TER94 Rop Syt1 par-1 enc mago stau Khc Syx1A spn-F Tl mira swa aub tsu exu Pka-C1 gcl Rab11 spn-E tsl

Set: regulation of embryonic pattern specification (GO:1902875)
